abnormal cochlear outer hair cell electromotility
Mus musculus (genes given as human orthologs), Harmonizome dataset MPO Gene-Phenotype Associations

anomalous motility of the cochlear OHCs in response to electrical stimulation; normally, the motile response (i.e. rapid change in length and stiffness of OHCs) is closely coupled to the changing transduction current and provides a region-specific amplification in the movement of the spiral organ that enhances transduction at the IHCs in that specific region of the cochlear spiral, increasing both sensitivity and specificity; electromotility is believed to arise through voltage-gated conformational changes in motor protein (prestin) or proteins located in the lateral wall of the OHC (Mammalian Phenotype Ontology, MP_0004435)

Link: http://www.informatics.jax.org/searches/Phat.cgi?id=MP:0004435
Set type: phenotype
Association: gene-phenotype associations from phenotyping studies of knockout mice
Measurement: association by various assays depending on phenotype

Genes (2):
- SLC26A5 (solute carrier family 26 member 5)
- THRB (thyroid hormone receptor beta)
